Gene list: LRCH3
Species: Homo sapiens
Database: Enrichr library BioPlex 2017
Set type: proteins that physically interact with the named protein or belong to its complex
Resource: http://bioplex.hms.harvard.edu/

Genes (12):
CBX5, DOCK6, DOCK7, DOCK8, DYRK1A, LRCH1, LRCH2, LRCH4, PIH1D1, SUGT1, TMOD3, VCPIP1
